Organism: Homo sapiens
Source: DisGeNET, curated associations
Class: Disease or Syndrome

Associated genes (48):
- SOD1 (superoxide dismutase 1): score 0.60; CTD; 19 papers
- PON1 (paraoxonase 1): score 0.35; CTD; 1 papers
- CLU (clusterin): score 0.31; CTD; 1 papers
- CNTF (ciliary neurotrophic factor): score 0.31; CTD; 1 papers
- CST3 (cystatin C): score 0.31; CTD; 1 papers
- CTSD (cathepsin D): score 0.31; CTD; 1 papers
- DCTN1 (dynactin subunit 1): score 0.31; CTD; 0 papers
- FMO1 (flavin containing dimethylaniline monoxygenase 1): score 0.31; CTD; 1 papers
- HSF1 (heat shock transcription factor 1): score 0.31; CTD; 1 papers
- PRPH (peripherin): score 0.31; CTD; 0 papers
- TNF (tumor necrosis factor): score 0.31; CTD; 1 papers
- XIAP (X-linked inhibitor of apoptosis): score 0.30; CTD; 1 papers
- BCL2L1 (BCL2 like 1): score 0.30; CTD; 1 papers
- BSG (basigin (Ok blood group)): score 0.30; CTD; 1 papers
- CALB2 (calbindin 2): score 0.30; CTD; 1 papers
- CASP1 (caspase 1): score 0.30; CTD; 1 papers
- CD7 (CD7 molecule): score 0.30; CTD; 1 papers
- CD68 (CD68 molecule): score 0.30; CTD; 1 papers
- CREBBP (CREB binding lysine acetyltransferase): score 0.30; CTD; 1 papers
- FGF6 (fibroblast growth factor 6): score 0.30; CTD; 1 papers
- FOS (Fos proto-oncogene, AP-1 transcription factor subunit): score 0.30; CTD; 1 papers
- GABRA1 (gamma-aminobutyric acid type A receptor subunit alpha1): score 0.30; CTD; 1 papers
- GBX2 (gastrulation brain homeobox 2): score 0.30; CTD; 1 papers
- GDI1 (GDP dissociation inhibitor 1): score 0.30; CTD; 1 papers
- GFAP (glial fibrillary acidic protein): score 0.30; CTD; 1 papers
- GRIA3 (glutamate ionotropic receptor AMPA type subunit 3): score 0.30; CTD; 1 papers
- JAK3 (Janus kinase 3): score 0.30; CTD; 1 papers
- JUND (JunD proto-oncogene, AP-1 transcription factor subunit): score 0.30; CTD; 1 papers
- KIF3C (kinesin family member 3C): score 0.30; CTD; 1 papers
- LDLR (low density lipoprotein receptor): score 0.30; CTD; 1 papers
- NEFH (neurofilament heavy chain): score 0.30; CTD; 0 papers
- PDGFA (platelet derived growth factor subunit A): score 0.30; CTD; 1 papers
- PENK (proenkephalin): score 0.30; CTD; 1 papers
- RXRA (retinoid X receptor alpha): score 0.30; CTD; 1 papers
- SELPLG (selectin P ligand): score 0.30; CTD; 1 papers
- SHC1 (SHC adaptor protein 1): score 0.30; CTD; 1 papers
- SNAI1 (snail family transcriptional repressor 1): score 0.30; CTD; 1 papers
- TIAM1 (TIAM Rac1 associated GEF 1): score 0.30; CTD; 1 papers
- TLE3 (TLE family member 3, transcriptional corepressor): score 0.30; CTD; 1 papers
- TMSB4X (thymosin beta 4 X-linked): score 0.30; CTD; 1 papers
- VIM (vimentin): score 0.30; CTD; 1 papers
- WNT7A (Wnt family member 7A): score 0.30; CTD; 1 papers
- INA (internexin neuronal intermediate filament protein alpha): score 0.30; CTD; 1 papers
- SIX2 (SIX homeobox 2): score 0.30; CTD; 1 papers
- LAT (linker for activation of T cells): score 0.30; CTD; 1 papers
- DBX1 (developing brain homeobox 1): score 0.30; CTD; 1 papers
- GSX2 (GS homeobox 2): score 0.30; CTD; 1 papers
- OTOG (otogelin): score 0.30; CTD; 1 papers

Disease: Amyotrophic Lateral Sclerosis, Sporadic
UMLS: C1862941
